# hyperpituitarism

Organism: Homo sapiens
Source: Harmonizome dataset DISEASES Text-mining Gene-Disease Association Evidence Scores
Set type: disease
Association: gene-disease associations from automated text-mining of biomedical literature
Measurement: association by text-mining

Genes (95):
POMC, CRH, PRL, IGF1, TRH, SST, MC3R, OXT, CD59, GNRH1, GH1, INS, IGFBP3, AIP, GHRH, SSTR5, SERPINA6, SSTR2, MEN1, HSD11B1, GNAS, GHDC, HSD3B1, AVP, GCG,
IGFBP1, SSTR1, GHR, PRKAR1A, GHRL, SNED1, VIP, GAST, BGLAP, TRHR, IGF2, GHRHR, LIN7A, SSTR3, GH2, IGFBP2, SCG5, LEP, PPY, GAL, TSHB, PTH, SSTR4, GHSR, ESRP1,
REN, BCL2L11, KL, CALCA, CDK2AP2, DRD2, VPREB1, CCDC34, CCK, YRDC, ALPG, ALPP, ALPL, ITGA2, MLN, INSR, MRGPRX2, CDKN1B, ADCY2, PRLR, CHGA, SHBG, IGFBP5, STAT5B, HSD11B2,
F10, NPS, RAB18, LPXN, CERS4, CORT, SYP, CETP, SRL, AVPR1B, TOMM20, GNAI2, VAMP1, LPL, GIP, CRP, DSC3, PIDD1, AASS, SHOX
